GO term: mitochondrial transcription factor activity
Species: Danio rerio
Database: Gene Ontology annotations
Description: Interacting with the mitochondrial promoter DNA to modulate transcription by the mitochondrial RNA polymerase.
Identifier: GO:0034246
Synonyms: mitochondrial polymerase transcription factor activity; mitochondrial RNA polymerase binding promoter specificity activity; mitochondrial RNA polymerase core promoter proximal region sequence-specific DNA binding transcription factor activity; mitochondrial RNA polymerase core promoter sequence-specific DNA binding transcription factor activity; mitochondrial RNA polymerase transcription factor activity, sequence-specific DNA binding; mitochondrial sequence-specific DNA binding transcription factor activity
Parent terms: is a transcription regulator activity
Aspect: molecular function
Evidence codes: IBA biological aspect of ancestor

Genes annotated directly (1):
- tfb1m (transcription factor B1, mitochondrial): enables, IBA
